Organism: Homo sapiens
Source: Harmonizome dataset GO Biological Process Annotations 2023
Set type: biological process
Association: gene-biological process associations from curated gene annotations
Measurement: association by literature curation

Genes (8):
- HACL1 (2-hydroxyacyl-CoA lyase 1)
- LONP2 (lon peptidase 2, peroxisomal)
- PEX1 (peroxisomal biogenesis factor 1)
- PEX12 (peroxisomal biogenesis factor 12)
- PEX16 (peroxisomal biogenesis factor 16)
- PEX19 (peroxisomal biogenesis factor 19)
- PEX6 (peroxisomal biogenesis factor 6)
- ZFAND6 (zinc finger AN1-type containing 6)

Gene set: establishment of protein localization to peroxisome
The directed movement of a protein to a specific location in a peroxisome. (Gene Ontology, GO_0072663)
Link: http://amigo.geneontology.org/amigo/term/GO_0072663
